# PMC4838338-supp Gkv1353 nar-01779-x-2015-File003.xlsx-45890-Beads Pull Down For MS-pr-Unnamed 13

Organism: Homo sapiens
Source: Enrichr library Rummagene signatures
Set type: gene sets mined from supplementary tables of open-access papers
Resource: https://rummagene.com/

Labelled down (587):
IMPDH2, RPL17, DYNC1H1, CALR, MRPL39, RPL22, HADHA, DSTN, CAPZB, CSNK2B, ATP5MF, MAT2A, SPCS2, RPL19, HSPD1, PPIA, RPL10A, RHOA, CCDC22, YWHAZ, HNRNPA1L2, VAPB, EIF3CL, L2HGDH, ALYREF,
RAB7A, COPA, TMEM109, RPS14, TUBB2A, ATAD3B, RPS6, CSE1L, GLG1, HM13, CIT, ANXA2P2, ATP2A1, AHSA1, SRPRB, DARS1, GPHRB, CAND1, HSP90AA4P, TFRC, RPLP0P6, RPN1, HSD17B4, CORO1B, RAP2A,
GNB1, H1-1, EMD, ESYT1, RPS11, SFXN3, SLC25A3, TAGLN2, EIF5A, PDCD6IP, GPHRA, ISOC1, ALDOA, CCT2, RAP1B, MYO5C, HNRNPM, UBTF, FKBP8, KPNA2, UBE2L3, TMED9, RPS17, PSMB6, VDAC2,
MCM7, SYNGR2, PRSS2, HNRNPA1, PAM16, RPL8, MTHFD1, HSPA5, RBMX, TARDBP, SF3B2, MAGT1, SSR4, IMMT, H2AC4, HSP90B2P, RPS3A, ATP5MG, LARP4B, BANF1, YBX1, IQGAP3, SMC2, RFC1, CEP55,
DNAJA2, DHX9, EIF4G1, NUP210, FAM120A, RPLP0, HNRNPR, CSNK2A3, MRPL1, RPS10, PHGDH, GEMIN5, DNAJA1, CDC37, LRPPRC, MRPL40, FUS, PSMC6, SFPQ, AHNAK, PSMC4, RPS20, MOGS, SLC25A13, MRPL28,
EPPK1, RPS3, RAB6D, MRPS22, DDX1, ARL1, ZC3HAV1, CCT3, RPL6, MYH9, RPL23A, TUBB4A, RPL18, ILF3, STK3, TRAP1, RPS8, TUBB, ATAD3A, MCCC1, MAP4, VTN, SNRPD2, RUVBL2, RPL30,
CKMT1A, PABPC3, SYNCRIP, TUBA1B, SPTLC1, TBR1, RPL13, HSP90B1, CDK5RAP3, TPI1, CAT, SF3B3, RAB2A, EXOC4, DRG1, UBE2N, MT-CO2, GPI, RPL27, PURA, RAB10, TRIM26, ACTR1A, SFXN1, ATP5F1A,
HNRNPF, POR, RPS26, TUSC3, HSPA1A, TUFM, YWHAB, COX5A, NUCLEOLIN, SEC16A, DDX6, SEC61A1, XPOT, RARS1, TMED10, PABPC1, ANXA2, RPS27L, ASS1, PC, HNRNPH1, UBE2L5, HSPH1, XPO5, RAB18,
RPL7, LMNA, MATR3, ACSL3, EFTUD2, TUBB3, RPL23, PCNA, SLC1A5, MTCH2, PFN1, P4HB, RPS2, NPM1, XRCC6, ATP5F1C, GDI2, RAB1B, TUBB6, RPL27A, EIF3G, PSMB1, RPN2, CD276, RACK1,
GART, EIF4A1, ATP1B3, RPL29, SKP1, BCCIP, HSPA1L, NDUFS3, DHCR7, ETFA, RPS26P11, CKMT1B, HNRNPD, PRDX1, RAB21, DERL1, SF3B4, MRPL23, PRXL2A, SND1, VDAC3, HNRNPA1L3, FASN, SPTAN1, CYB5R3,
MDH2, PSMA5, RPS19, EPCAM, LMAN2, KTN1, HSPA8, SYPL1, PTBP1, VARS1, EIF3I, TMPO, RAP2C, NPEPPS, GNAI1, UQCRC2, ITGAV, H2AC8, TXN, GAPDH, CAPRIN1, MBOAT7, EEF1A2, MRPS27, ATIC,
LMNB1, PRSS1, ATP2B1, AP2B1, POLR2C, RPL15, SLC5A6, STT3B, RAB3D, HNRNPAB, PRPF19, FLNB, AKAP1, RAB11A, UBA1, HNRNPK, TOR1AIP1, ERLIN1, YWHAQ, DCPH1, PSMC2, EEF1A1P5, RPS18, TUBB1, TECR,
MYOF, TOMM40, ATP2A2, RPL3, HNRNPA2B1, MYO1C, EDC4, RAB14, CSDE1, KIF14, IDH2, TMTC3, CSNK2A1, IPO7, SSB, POLR2E, TCP1, DHX36, PGK1, COPG1, HRAS, MAN1A2, ACACA, ARF6, SERBP1,
NHERF1, PRPF8, CLIC1, PRKDC, FKBP4, EPRS1, MGST2, RAB5A, NDUFA9, G3BP1, C1QBP, SLC25A10, RPL35A, PDIA6, HSPB1, PRMT1, HBA1, SF3B1, PGAM1, MYH11, SCAMP3, COX6C, EIF5AL1, CUX1, ARF4,
ELAVL1, RAP1A, NAP1L1, RPL7A, PKM, PDIA3, EIF3B, TMX1, RPS24, PCCB, SLC25A4, LARP1, RAB5B, HSPA2, SCD, ATP5F1B, RPSA2, HNRNPDL, TRIM28, CLTC, PRSS3P2, XRCC5, UBE2NL, CCT5, RAB1C,
DPM1, ATL3, GCN1, EEF2, DLD, PSMA8, ARCN1, PSMD14, RAB1A, HBA2, SNRNP200, RPL5, HNRNPU, PSMC3, RPL31, LARP4, PCBP1, EWSR1, KIF20A, PRDX2, PSMB3, PSMA3, ILF2, SLC3A2, TIMM23,
TRIM23, CTNNA1, EIF3F, CANX, MLEC, RPL9, HADHB, RAB6C, FLOT1, MYL6B, UBAP2L, RPL12, UBA52, YME1L1, STOML2, RPS13, RAB33B, CPNE2, EIF2AK2, RPS4X, PRKRA, EIF2S1, DDX17, RAB6A, LUC7L2,
TUBB4B, TIMM50, PSPC1, NACA, NSF, ATAD3C, CKAP4, EMC2, GAPDHS, IQGAP1, SCARB1, NDUFV2, SSBP1, RPL14, SLC25A5, SLC7A5, HSP90AA1, RBM17, SLC2A1, PSMD2, DDX3X, EIF3A, ARF1, CCT8, APRT,
SRRM2, EIF6, HSPA9, RPS7, RPS25, PRSS3, STAU1, RPL18A, EIF3C, EEF1G, RPS9, TIMM23B, PSMA2, CFL1, ATP1A1, EPB41L5, CCAR2, UQCRC1, RAB8A, CCT6A, MRPL2, CCT7, BAG3, RPS16, MRPL4,
SGPL1, CPT1A, PSMD12, PHB2, IARS1, NDUFS1, MCCC2, HACD3, RFC4, SF3A1, RPL11, BCAS2, CERS2, RPL28, KPNB1, PPP2R1A, ENO1, MAVS, HEATR6, ACTB, SRSF3, CDC42, ACACB, PTRH2, EXD2,
ACLY, CTTN, TUBA1A, SSR1, PCBP2, TMEM43, SMC4, ACTA2, ERLIN2, STT3A, GRWD1, MTDH, PGAM4, RACGAP1, FBP1, AIMP2, TKT, KIF23, CD2AP, PTPRF, ALDOC, RUVBL1, ATL2, PGAM5, APMAP,
DDOST, PCCA, FLNA, YBX3, DLST, RNH1, RPS15A, RBM4, HSP90AB1, HSP90AB3P, CAPZA1, CCT4, AIFM1, ITGB1, PSMD11, AGK, CSRP1, RPSA, FEN1, PUF60, RALA, CAD, SHCBP1, RPS23, EEF1A1,
AFG3L2, RCN2, ATP5MGL, PSMD3, KARS1, SNRPE, AP2A1, VDAC1, VCP, AARS1, LRRC59, SEC22B, ECPAS, HSPE1, OGDH, DHX15, PPIB, ACTN4, RAB5C, RAN, SLC25A1, PHB1, RPL24, GET3, DDB1,
EEF1D, RAP1BL, DAP3, PSMD1, PRPF31, GPD2, SPCS3, G6PD, BAG6, TOP1, VAPA, NME1

Study: PMC4838338
